Organism: Homo sapiens
Source: GenCC gene-disease validity submissions

Genes (1):
- INS (insulin): strong (autosomal dominant, Genomics England PanelApp); strong (autosomal dominant, Labcorp Genetics (formerly Invitae)) PMID:9884331 PMID:12540615; strong (autosomal dominant, PanelApp Australia) PMID:18162506

Disease: maturity-onset diabetes of the young type 10
Identifier: MONDO:0013240
